# synapsis (GO:0007129)

Organism: Caenorhabditis elegans
Source: WormEnrichr library Coexpression Predicted GO Biological Process 2018
Set type: genes predicted for the term from their co-expression with genes already linked to it

Genes (120):
- abi-1 (SH3 domain-containing protein)
- aptf-3 (Transcription factor AP-2 C-terminal domain-containing protein)
- ari-1.4 (Ariadne domain-containing protein;RBR-type E3 ubiquitin transferase)
- asfl-1 (putative histone chaperone asf-1-like protein)
- atx-3 (Ataxin-3 homolog)
- C17G10.1 (uS12 prolyl 3-hydroxylase)
- cas-2 (C-CAP/cofactor C-like domain-containing protein)
- cdc-25.1 (M-phase inducer phosphatase cdc-25.1)
- cdc-48.1 (Transitional endoplasmic reticulum ATPase homolog 1)
- cec-10 (Chromo domain-containing protein)
- ced-3 (Cell death protein 3 subunit p17)
- cep-1 (Transcription factor cep-1)
- chl-1 (ATP-dependent DNA helicase chl-1)
- coh-3 (Rad21/Rec8-like protein C-terminal eukaryotic domain-containing protein)
- coh-4 (Rad21/Rec8-like protein C-terminal eukaryotic domain-containing protein)
- cpb-3 (Cytoplasmic polyadenylation element-binding protein 3)
- cpg-1 (Chondroitin proteoglycan 1)
- cyp-31A2 (CYtochrome P450 family)
- cyp-31A3 (CYtochrome P450 family)
- daf-18 (Phosphatidylinositol 3,4,5-trisphosphate 3-phosphatase and dual-specificity protein phosphatase daf-18)
- daz-1 (DAZ protein 1)
- dna-2 (DNA replication ATP-dependent helicase/nuclease DNA2)
- ect-2 (Protein ECT2)
- egg-4 (Inactive protein-tyrosine phosphatase egg-4)
- ego-1 (RNA-directed RNA polymerase)
- elli-1 (Enlarged germline granules protein 1)
- exo-1 (Exonuclease 1)
- exo-3 (DNA-(apurinic or apyrimidinic site) endonuclease;exodeoxyribonuclease III)
- F52B5.2 (Protein kinase domain-containing protein)
- F52C6.3 (Ubiquitin-like domain-containing protein)
- fem-3 (Sex-determination protein fem-3)
- gla-3 (C3H1-type domain-containing protein)
- gld-3 (Defective in germ line development protein 3)
- glp-1 (glp-1/Notch intracellular domain)
- hcp-4 (HoloCentric chromosome binding Protein)
- him-3 (HORMA domain-containing protein)
- him-6 (RecQ-like DNA helicase blm-1)
- hira-1 (Protein HIRA;Protein HIRA-like C-terminal domain-containing protein)
- hmg-12 (High mobility group protein hmg-12)
- hop-1 (Presenilin hop-1)
- hpr-17 (uncharacterized protein)
- hrde-1 (Argonaute protein hrde-1)
- htp-2 (HORMA domain-containing protein)
- htp-3 (HORMA domain-containing protein)
- icp-1 (Inner centromere protein ARK-binding domain-containing protein)
- ima-1 (Importin subunit alpha-1)
- ima-2 (Importin subunit alpha-2)
- immt-2 (MICOS complex subunit MIC60-2)
- inx-14 (Innexin-14)
- inx-22 (Innexin)
- K12D12.5 (RNase H domain-containing protein)
- kca-1 (Kinesin Cargo Adaptor)
- klp-19 (Kinesin-like protein klp-19)
- let-99 (Protein let-99)
- marc-3 (E3 ubiquitin-protein ligase marc-3)
- mcm-10 (Protein MCM10 homolog)
- mex-1 (C3H1-type domain-containing protein)
- mex-5 (Zinc finger protein mex-5)
- mre-11 (Double-strand break repair protein mre-11)
- msh-2 (DNA mismatch repair proteins mutS family domain-containing protein)
- msh-5 (MutS protein homolog 5)
- msh-6 (DNA mismatch repair protein)
- mut-7 (Exonuclease mut-7)
- nfx-1 (Transcriptional repressor NF-X1 homolog)
- nmy-2 (Myosin-11)
- nos-1 (Nanos-type domain-containing protein)
- npp-14 (Nuclear pore complex protein 14)
- nse-1 (Phorbol-ester/DAG-type domain-containing protein)
- nse-4 (Non-structural maintenance of chromosomes element 4)
- ntl-2.2 (NOT2/NOT3/NOT5 C-terminal domain-containing protein)
- oma-2 (CCCH-type zinc finger protein oma-2)
- orc-1 (Origin recognition complex subunit 1)
- pgap-1 (GPI inositol-deacylase)
- plk-1 (Serine/threonine-protein kinase plk-1)
- plk-2 (Serine/threonine-protein kinase plk-2)
- pold-1 (DNA polymerase delta catalytic subunit)
- polh-1 (DNA polymerase eta)
- polq-1 (DNA polymerase theta)
- prg-1 (Piwi-like protein 1)
- puf-3 (PUM-HD domain-containing protein)
- puf-5 (Pumilio domain-containing protein 5)
- puf-6 (Pumilio domain-containing protein 6)
- puf-8 (PUM-HD domain-containing protein)
- rad-51 (DNA repair protein RAD51 homolog)
- rcor-1 (REST corepressor rcor-1)
- rde-3 (PAP-associated domain-containing protein)
- rga-3 (Rho-GAP domain-containing protein)
- rme-2 (EGF-like domain-containing protein)
- rnp-8 (RRM domain-containing protein)
- rod-1 (Kinetochore-associated protein rod-1)
- rpn-5 (PCI domain-containing protein)
- rtel-1 (Regulator of telomere elongation helicase 1 homolog)
- sdha-2 (Succinate dehydrogenase)
- sep-1 (Separin homolog sep-1)
- smgl-2 (ATP-dependent RNA helicase DHX34)
- snpc-1.2 (SNAPc (Small Nuclear RNA Activating Complex) homolog)
- spd-5 (Spindle-defective protein 5)
- sqv-5 (Chondroitin sulfate synthase sqv-5;Hexosyltransferase)
- such-1 (Suppressor of spindle checkpoint defect 1)
- sun-1 (Sun domain-containing protein 1)
- swah-1 (ANK_REP_REGION domain-containing protein)
- T24C4.5 (DNA primase)
- tbc-2 (PH domain-containing protein)
- tdc-1 (Tyrosine decarboxylase)
- tdpt-1 (5'-tyrosyl-DNA phosphodiesterase)
- tim-1 (Protein timeless homolog)
- ufd-3 (PUL domain-containing protein;Ubiquitin fusion degradation protein 3 homolog)
- usip-1 (U6 snRNA-specific terminal uridylyltransferase)
- wago-4 (Argonaute protein wago-4)
- wee-1.3 (Membrane-associated tyrosine- and threonine-specific cdc2-inhibitory kinase wee-1.3)
- wrn-1 (ATP-dependent helicase wrn-1)
- xpb-1 (General transcription and DNA repair factor IIH helicase/translocase subunit XPB)
- xpc-1 (XPC (Xeroderma Pigmentosum group C) DNA repair gene homolog)
- xpf-1 (DNA repair endonuclease XPF)
- Y57A10A.31 (RING-type domain-containing protein)
- zif-1 (Zinc finger-interacting factor 1)
- zipt-7.1 (Zinc transporter zipt-7.1)
- ZK973.1 (S1 motif domain-containing protein)
- ztf-8 (C2H2-type domain-containing protein)
- zwl-1 (Protein zwilch homolog)
